GW8510
Homo sapiens, Probes & Drugs

Targets (103):
- AKT2 (AKT serine/threonine kinase 2): biochemical pActivity 5.4
- ALK (ALK receptor tyrosine kinase): biochemical pActivity 6.2
- AURKA (aurora kinase A): biochemical pActivity 7.8
- AURKB (aurora kinase B): biochemical pActivity 8.4
- AXL (AXL receptor tyrosine kinase): biochemical pActivity 7.7
- BLK (BLK proto-oncogene, Src family tyrosine kinase): biochemical pActivity 6.8
- BRSK1 (BR serine/threonine kinase 1): biochemical pActivity 7.9
- BTK (Bruton tyrosine kinase): biochemical pActivity 7.1
- CAMK2B (calcium/calmodulin dependent protein kinase II beta): biochemical pActivity 6.6
- CAMK2D (calcium/calmodulin dependent protein kinase II delta): biochemical pActivity 7.1
- CAMK2G (calcium/calmodulin dependent protein kinase II gamma): biochemical pActivity 6.7
- CDC7 (cell division cycle 7): biochemical pActivity 6.9
- CDK1 (cyclin dependent kinase 1): biochemical pActivity 7.7
- CHEK1 (checkpoint kinase 1): biochemical pActivity 6.8
- CHEK2 (checkpoint kinase 2): biochemical pActivity 6.8
- CLK2 (CDC like kinase 2): biochemical pActivity 7.3
- CLK4 (CDC like kinase 4): biochemical pActivity 8.2
- CSF1R (colony stimulating factor 1 receptor): biochemical pActivity 6.6
- CSNK1A1 (casein kinase 1 alpha 1): biochemical pActivity 6.1
- CSNK1D (casein kinase 1 delta): biochemical pActivity 7.1
- CSNK1G1 (casein kinase 1 gamma 1): biochemical pActivity 5.6
- CSNK1G2 (casein kinase 1 gamma 2): biochemical pActivity 5.5
- CSNK1G3 (casein kinase 1 gamma 3): biochemical pActivity 5.8
- CSNK2A1 (casein kinase 2 alpha 1): biochemical pActivity 6.3
- DAPK3 (death associated protein kinase 3): biochemical pActivity 7.1
- DCLK1 (doublecortin like kinase 1): biochemical pActivity 6.2
- DYRK1A (dual specificity tyrosine phosphorylation regulated kinase 1A): biochemical pActivity 8.1
- DYRK4 (dual specificity tyrosine phosphorylation regulated kinase 4): biochemical pActivity 5.5
- EPHA2 (EPH receptor A2): biochemical pActivity 6.1
- FER (FER tyrosine kinase): biochemical pActivity 5.9
- FGFR1 (fibroblast growth factor receptor 1): biochemical pActivity 7.6
- FGFR3 (fibroblast growth factor receptor 3): biochemical pActivity 7.9
- FLT1 (fms related receptor tyrosine kinase 1): biochemical pActivity 8.0
- FLT3 (fms related receptor tyrosine kinase 3): biochemical pActivity 8.5
- FLT4 (fms related receptor tyrosine kinase 4): biochemical pActivity 8.5
- FRK (fyn related Src family tyrosine kinase): biochemical pActivity 7.5
- FYN (FYN proto-oncogene, Src family tyrosine kinase): biochemical pActivity 6.7
- GSK3A (glycogen synthase kinase 3 alpha): biochemical pActivity 8.4
- GSK3B (glycogen synthase kinase 3 beta): biochemical pActivity 8.5
- HIPK2 (homeodomain interacting protein kinase 2): biochemical pActivity 6.9
- HIPK4 (homeodomain interacting protein kinase 4): biochemical pActivity 5.7
- INSR (insulin receptor): biochemical pActivity 5.8
- IRAK1 (interleukin 1 receptor associated kinase 1): biochemical pActivity 7.7
- IRAK4 (interleukin 1 receptor associated kinase 4): biochemical pActivity 5.8
- ITK (IL2 inducible T cell kinase): biochemical pActivity 6.9
- JAK2 (Janus kinase 2): biochemical pActivity 6.8
- JAK3 (Janus kinase 3): biochemical pActivity 7.6
- KDR (kinase insert domain receptor): biochemical pActivity 7.6
- LCK (LCK proto-oncogene, Src family tyrosine kinase): biochemical pActivity 6.9
- LYN (LYN proto-oncogene, Src family tyrosine kinase): biochemical pActivity 6.4
- MAP3K20 (mitogen-activated protein kinase kinase kinase 20): biochemical pActivity 6.7
- MAP4K2 (mitogen-activated protein kinase kinase kinase kinase 2): biochemical pActivity 8.1
- MAPK1 (mitogen-activated protein kinase 1): biochemical pActivity 6.8
- MAPK12 (mitogen-activated protein kinase 12): biochemical pActivity 5.5
- MAPK13 (mitogen-activated protein kinase 13): biochemical pActivity 5.2
- MAPK8 (mitogen-activated protein kinase 8): biochemical pActivity 6.9
- MAPK9 (mitogen-activated protein kinase 9): biochemical pActivity 6.9
- MAPKAPK2 (MAPK activated protein kinase 2): biochemical pActivity 5.9
- MAPKAPK3 (MAPK activated protein kinase 3): biochemical pActivity 5.1
- MAPKAPK5 (MAPK activated protein kinase 5): biochemical pActivity 6.4
- MARK2 (microtubule affinity regulating kinase 2): biochemical pActivity 7.2
- MARK3 (microtubule affinity regulating kinase 3): biochemical pActivity 7.4
- MATK (megakaryocyte-associated tyrosine kinase): biochemical pActivity 6.7
- MELK (maternal embryonic leucine zipper kinase): biochemical pActivity 8.2
- MET (MET proto-oncogene, receptor tyrosine kinase): biochemical pActivity 6.7
- MKNK2 (MAPK interacting serine/threonine kinase 2): biochemical pActivity 6.9
- NEK2 (NIMA related kinase 2): biochemical pActivity 6.2
- NEK4 (NIMA related kinase 4): biochemical pActivity 6.3
- NTRK1 (neurotrophic receptor tyrosine kinase 1): biochemical pActivity 7.7
- NTRK2 (neurotrophic receptor tyrosine kinase 2): biochemical pActivity 7.1
- PAK1 (p21 (RAC1) activated kinase 1): biochemical pActivity 5.7
- PAK4 (p21 (RAC1) activated kinase 4): biochemical pActivity 6.7
- PDPK1 (3-phosphoinositide dependent protein kinase 1): biochemical pActivity 7.8
- PHKG2 (phosphorylase kinase catalytic subunit gamma 2): biochemical pActivity 6.8
- PIM1 (Pim-1 proto-oncogene, serine/threonine kinase): biochemical pActivity 5.8
- PIM2 (Pim-2 proto-oncogene, serine/threonine kinase): biochemical pActivity 6.0
- PIM3 (Pim-3 proto-oncogene, serine/threonine kinase): biochemical pActivity 5.9
- PKN2 (protein kinase N2): biochemical pActivity 8.2
- PLK4 (polo like kinase 4): biochemical pActivity 7.9
- PRKAA1 (protein kinase AMP-activated catalytic subunit alpha 1): biochemical pActivity 8.4
- PRKACA (protein kinase cAMP-activated catalytic subunit alpha): biochemical pActivity 5.4
- PRKCD (protein kinase C delta): biochemical pActivity 5.9
- PRKCG (protein kinase C gamma): biochemical pActivity 5.9
- PRKD2 (protein kinase D2): biochemical pActivity 7.3
- PRKG1 (protein kinase cGMP-dependent 1): biochemical pActivity 6.9
- PRKG2 (protein kinase cGMP-dependent 2): biochemical pActivity 6.5
- PTK2B (protein tyrosine kinase 2 beta): biochemical pActivity 6.6
- RET (ret proto-oncogene): biochemical pActivity 7.9
- ROCK1 (Rho associated coiled-coil containing protein kinase 1): biochemical pActivity 6.5
- ROCK2 (Rho associated coiled-coil containing protein kinase 2): biochemical pActivity 7.3
- RPS6KA3 (ribosomal protein S6 kinase A3): biochemical pActivity 7.4
- RPS6KA5 (ribosomal protein S6 kinase A5): biochemical pActivity 6.1
- RPS6KB1 (ribosomal protein S6 kinase B1): biochemical pActivity 6.9
- SGK2 (serum/glucocorticoid regulated kinase 2): biochemical pActivity 7.8
- SLK (STE20 like kinase): biochemical pActivity 6.9
- SRC (SRC proto-oncogene, non-receptor tyrosine kinase): biochemical pActivity 6.8
- SRPK1 (SRSF protein kinase 1): biochemical pActivity 6.0
- STK17A (serine/threonine kinase 17a): biochemical pActivity 8.4
- TAOK1 (TAO kinase 1): biochemical pActivity 5.8
- TBK1 (TANK binding kinase 1): biochemical pActivity 6.77
- TSSK1B (testis specific serine kinase 1B): biochemical pActivity 6.5
- TYK2 (tyrosine kinase 2): biochemical pActivity 6.6
- TYRO3 (TYRO3 protein tyrosine kinase): biochemical pActivity 6.9
